# positive regulation of mitochondrial DNA replication

Organism: Candida albicans SC5314
Source: Gene Ontology annotations
Aspect: biological process
Evidence codes: IBA biological aspect of ancestor

Any process that increases the rate, frequency or extent of the process in which new strands of DNA are synthesized in the mitochondrion.

Genes annotated directly (1):
- RIM1 (Rim1p): involved in, IBA

Identifier: GO:0090297
Parent terms: is a regulation of mitochondrial DNA replication; is a positive regulation of mitochondrial DNA metabolic process; is a positive regulation of DNA-templated DNA replication
Regulates: positively regulates mitochondrial DNA replication
